Phenotype: adult olfactory receptor neuron Ir76a ac4
Species: Drosophila melanogaster
Database: FlyBase phenotype annotations (phenotypic class, or the anatomical structure affected)
Description: Adult olfactory receptor neuron that expresses the ionotropic receptor (Ir) 76a and the co-receptors Ir76b and Ir25a and has its dendrite in antennal coeloconic sensillum ac4 (Benton et al., 2025). It responds to phenylethylamine, ethylamine and ammonia (Benton et al., 2009; Benton et al., 2025). Its axon innervates antennal lobe glomerulus VM4 bilaterally (Silbering et al., 2011; Benton et al., 2025). It develops from an Nba precursor (Benton et al., 2025). There are approximately 30 of these cells per side in females and 24 in males (Grabe et al., 2016; Benton et al., 2025).
Identifier: FBbt:00110018
Synonyms: ionotropic receptor neuron Ir76a; Ir76a ac4; ORN (VM4); ORN ac4C; ORN ac4X; ORN Ir76a
Parent terms: is a antennal olfactory receptor neuron of coeloconic sensillum; is a bilateral antennal lobe receptor neuron

Genes whose perturbation gives this phenotype (1):
- kug (kugelei): kug<N103-2> PMID:39055932
